Disease: Poor Drug Metabolism, CYP2C19-Related
Species: Rattus norvegicus
Database: Rat Genome Database disease ontology annotations
Identifier: DOID:9008308
Parent terms: is a inherited metabolic disorder
Evidence codes: ISO sequence orthology

Genes annotated directly (1):
- Cyp2c6 (cytochrome P450, family 2, subfamily C, polypeptide 6): ISO from OMIM; ISO from CTD PMID:20435227; ISO from ClinVar PMID:21270786
